Organism: Homo sapiens
Source: Gene Ontology annotations
Aspect: biological process
Evidence codes: IBA biological aspect of ancestor; IDA direct assay

Genes annotated directly (1):
- QPRT: acts upstream of or within, IDA PMID:9473669 | involved in, IDA PMID:24038671; IDA PMID:3409840; IDA PMID:9473669; IBA

GO term: quinolinate catabolic process
The chemical reactions and pathways resulting in the breakdown of quinolinate, the anion of quinolinic acid, also known as 2,3-pyridinedicarboxylic acid.
Identifier: GO:0034213
Synonyms: quinolinate breakdown; quinolinate catabolism; quinolinate degradation
Parent terms: is a dicarboxylic acid catabolic process; is a quinolinate metabolic process; is a pyridine-containing compound catabolic process
